Organism: Homo sapiens
Source: Enrichr library lncHUB lncRNA Co-Expression
Set type: genes whose expression correlates most with the named gene across public RNA-seq samples
Resource: https://amp.pharm.mssm.edu/lnchub/

Genes (100):
- ADAM20 (ADAM metallopeptidase domain 20)
- ALMS1 (ALMS1 centrosome and basal body associated protein)
- ANKAR (ankyrin and armadillo repeat containing)
- ANKRD26 (ankyrin repeat domain 26)
- ANKRD30A (ankyrin repeat domain 30A)
- ANKRD30B (ankyrin repeat domain 30B)
- ANKRD36 (ankyrin repeat domain 36)
- ANKRD36B (ankyrin repeat domain 36B)
- ANKRD61 (ankyrin repeat domain 61)
- ARID2 (AT-rich interaction domain 2)
- ASH1L (ASH1 like histone lysine methyltransferase)
- ATAD2B (ATPase family AAA domain containing 2B)
- ATXN1 (ataxin 1)
- ATXN7 (ataxin 7)
- BDP1 (BDP1 general transcription factor IIIB subunit)
- BIRC6 (baculoviral IAP repeat containing 6)
- BLTP1 (bridge-like lipid transfer protein family member 1)
- BRWD1 (bromodomain and WD repeat domain containing 1)
- CCDC7 (coiled-coil domain containing 7)
- CDR1 (cerebellar degeneration related 1)
- CEP350 (centrosomal protein 350)
- CPLANE1 (ciliogenesis and planar polarity effector complex subunit 1)
- DEFB108B (defensin beta 108B)
- DGKH (diacylglycerol kinase eta)
- DNAH14 (dynein axonemal heavy chain 14)
- DSPP (dentin sialophosphoprotein)
- GARIN6 (golgi associated RAB2 interactor family member 6)
- GCNT7 (glucosaminyl (N-acetyl) transferase family member 7)
- GDAP2 (ganglioside induced differentiation associated protein 2)
- GPR52 (G protein-coupled receptor 52)
- HAPSTR1 (HUWE1 associated protein modifying stress responses)
- INO80D (INO80 complex subunit D)
- INTS6 (integrator complex subunit 6)
- IQCJ (IQ motif containing J)
- KCNRG (potassium channel regulator)
- KIAA0825 (KIAA0825)
- KMT2C (lysine methyltransferase 2C)
- LCOR (ligand dependent nuclear receptor corepressor)
- MAP3K2 (mitogen-activated protein kinase kinase kinase 2)
- MBD5 (methyl-CpG binding domain protein 5)
- MON2 (MON2 regulator of endosome-to-Golgi trafficking)
- MUC19 (mucin 19, oligomeric (gene/pseudogene))
- MYSM1 (Myb like, SWIRM and MPN domains 1)
- N4BP2L2 (NEDD4 binding protein 2 like 2)
- NEBL (nebulette)
- NOTCH2NLA (notch 2 N-terminal like A)
- OCLM
- OR13G1 (olfactory receptor family 13 subfamily G member 1)
- OR14A2 (olfactory receptor family 14 subfamily A member 2)
- OR14K1 (olfactory receptor family 14 subfamily K member 1)
- OR1L6 (olfactory receptor family 1 subfamily L member 6)
- OR6F1 (olfactory receptor family 6 subfamily F member 1)
- OR9A2 (olfactory receptor family 9 subfamily A member 2)
- PATJ (PATJ crumbs cell polarity complex component)
- PBOV1 (prostate and breast cancer overexpressed 1)
- PHC3 (polyhomeotic homolog 3)
- POTEI (POTE ankyrin domain family member I)
- POU5F2 (POU domain class 5, transcription factor 2)
- PROX2 (prospero homeobox 2)
- RC3H1 (ring finger and CCCH-type domains 1)
- RNF113B (ring finger protein 113B)
- SHPRH (SNF2 histone linker PHD RING helicase)
- SLC9C1 (solute carrier family 9 member C1)
- SMG1 (SMG1 nonsense mediated mRNA decay associated PI3K related kinase)
- SPATA12 (spermatogenesis associated 12)
- SPATA31G1 (SPATA31 subfamily G member 1)
- SPDYE1 (speedy/RINGO cell cycle regulator family member E1)
- SPDYE16 (speedy/RINGO cell cycle regulator family member E16)
- SPDYE5 (speedy/RINGO cell cycle regulator family member E5)
- SPICE1 (spindle and centriole associated protein 1)
- STH (saitohin)
- TAS2R13 (taste 2 receptor member 13)
- TAS2R19 (taste 2 receptor member 19)
- TAS2R3 (taste 2 receptor member 3)
- TAS2R30 (taste 2 receptor member 30)
- TAS2R31 (taste 2 receptor member 31)
- TAS2R4 (taste 2 receptor member 4)
- TAS2R46 (taste 2 receptor member 46)
- TAS2R50 (taste 2 receptor member 50)
- TRIM13 (tripartite motif containing 13)
- TYW5 (tRNA-yW synthesizing protein 5)
- UBN2 (ubinuclein 2)
- USF3 (upstream transcription factor family member 3)
- USP45 (ubiquitin specific peptidase 45)
- VMP1 (vacuole membrane protein 1)
- VPS13B (vacuolar protein sorting 13 homolog B)
- ZBED6 (zinc finger BED-type containing 6)
- ZBTB37 (zinc finger and BTB domain containing 37)
- ZNF283 (zinc finger protein 283)
- ZNF407 (zinc finger protein 407)
- ZNF417 (zinc finger protein 417)
- ZNF460 (zinc finger protein 460)
- ZNF484 (zinc finger protein 484)
- ZNF587B (zinc finger protein 587B)
- ZNF678 (zinc finger protein 678)
- ZNF717 (zinc finger protein 717)
- ZNF782 (zinc finger protein 782)
- ZNF805 (zinc finger protein 805)
- ZNF814 (zinc finger protein 814)
- ZNF91 (zinc finger protein 91)

Gene set: ITGB5-AS1
